Breast_Fan06_82genes
Homo sapiens, GeneSigDB

Table 2. Genes with altered expression and promoter methylation in MCF7-T and MCF7-F cells

Tissue: Breast
Study organism: Human
Platform: affy_U133Plus2
Source paper: PMID 17178894, Table21

Genes (80):
ANKZF1, ANXA4, AP3M2, APPL1, ARMC10, ASPH, B9D1, CBLB, CDH2, CHD1, CKAP4, CORO2A, CPAP, CTNNB1, CXCL16, CYB561, DIAPH2, DNAJB9, E2F7, EDIL3, ERLEC1, FRAS1, GABBR2, GALNT10, GGH,
GPAM, GPR137B, HDGF, ID4, ITGB1, ITGB5, ITM2B, KIF22, KIFC2, LRP6, MBD4, METTL25B, MICOS13, MRPL23, NAPEPLD, NCKAP1, NR1D2, NR2F2, P2RY2, PAQR3, PCMT1, PCSK9, PIK3R3, PLCG2, PLSCR3,
POLR2J, PRELID1, PRRT1, PRTFDC1, PSIP1, PSMA7, PTS, PYCARD, RBM11, RCOR3, RPF2, RYK, SCAF4, SCUBE2, SLC39A1, SLC44A1, SLC71A1, SMYD2, SUSD4, TAF1C, THOC7, TMPO, TNFRSF12A, TRPC1, USP31,
VKORC1L1, WDR27, WNT11, XRN1, ZDHHC9
